# NONHSAG042594

Organism: Homo sapiens
Source: miEAA, NPInter mature

microRNAs (5):
- hsa-miR-3184-3p
- hsa-miR-412-3p
- hsa-miR-423-5p
- hsa-miR-551a
- hsa-miR-551b-5p
